Factor: NR4A1 (nuclear receptor subfamily 4 group A member 1) (part 1 of 4)
Species: Homo sapiens
Database: GTRD 20.06
Method: at least one ChIP-seq meta-cluster of the factor in the promoter, -1000 to +100 bp from the transcription start site

Bound genes (9521):
DUSP11, PRUNE2, ZNF589, TBC1D31, ITPK1, ENSG00000223478, BX284668.6, TSSK4, ST3GAL1, PLA2G2C, PHF1, UXT, ARHGEF12, LINC02961, LAX1, AAAS, ARMC10, PRPF38B, EIF4A3, TMEM135, NSUN5, H2BC5, KRT18P64, DPAGT1, MRPS11,
VTA1, NFKBIZ, OTUD4, CGGBP1, SMYD3, NARS1, YARS1, ENSG00000270084, TNKS, ADA2, FAAH, NCKAP5L, ARFGAP3, FAAP100, AP1S1, SAT1-DT, ZNF706, ENSG00000260170, RNF115, COQ3, ENSG00000197943, CISTR, LINC03014, VMP1, TP53TG1,
NQO2, TBCA, AP4B1, SMAP2, TFB1M, ADIPOR2, FRMD3, AP1B1, PRRC2C, CTSA, ENSG00000278144, HNF4A, HSF2BP, SKIL, CUL5, POP5, RGMB, MIR4530, C1orf105, RPTOR, ENSG00000279322, SLC25A25, OIP5-AS1, SLC38A9, HEATR5A-DT,
BRIX1, IRF9, ENSG00000270316, ENSG00000279840, NDUFS3, ENSG00000216775, POLR1G, ZNF639, MCM4, AC008522.1, CAMLG, PRELID3A, ENSG00000226803, PSMC2, SUCLA2, SIGIRR, SLC44A1, PELI2, PAIP2B, PRDX6, COL1A1, ZNF235, RAB11A, BAIAP2-DT, LRP4-AS1,
MIR3651, FBRSL1, PEX2, STK17A, CDK20, PAFAH2, PHKB, SLC12A2, SNUPN, STEAP1, ZNF570, NFS1, AGPS, RNU6-1301P, ZSCAN21, WDR93, TMEM52, HMGN1P12, HMOX2, CAV2, MRFAP1, KIAA2013, FLT3, CBX4, GADD45A,
GLOD4, TUFT1, ZNF778, TOMM7, LRATD2, CALCOCO1, GLIPR1L1, SHROOM3, GALNT4, NSUN4, ANTXR1, HOXC6, FAM117B, SYF2, TBC1D2, PNN, NUP37, ENSG00000224441, MYC, ATP6V0C, TAOK1, TEF, TAF1B, MIR5197, ENSG00000236200,
DELE1, GLO1, BIRC5, FYN, VPS26C, PRKRIP1, FOCAD, ITGA7, DVL2, AL161756.1, PYURF, TPD52L2, ENSG00000215154, OCIAD1, ADORA3, EPOR, TAF7, LOC124904478, ZNHIT6, MRPL20, AC022509.4, ENSG00000260729, MIDEAS, STRAP, ENSG00000231294,
RBM19, OTX1, ENSG00000205414, LGI4, AL136301.1, VIRMA, MDH1, ENSG00000262633, LOC105371240, R3HDML-AS1, ARL14EP, LINC03011, GALK2, ZFP2, AC005972.1, PBK, SGPL1, LAD1, LINC01348, HDHD2, CHD8, ZNF234, VPS36, BECN1, CAV1,
DLL4, IGFBP7, AZI2, AAGAB, RN7SKP190, CYB5A, MRPS27, TTI1, ILF2, ENSG00000227925, ZFAS1, AC034102.7, KCTD10, ZNF25-DT, PSMA3, ENSG00000268889, FBXO28, RBCK1, TMTC2, ENSG00000257379, MARCHF7, SULT1B1, SNAPC5, ENSG00000266416, LMBRD1,
ENSG00000267717, PRKAR2B, KRTAP13-2, C4orf33, ZBED3, LTBR, LST1, HERC5, IL40, PABPC1, UBAP1, CHAF1A, RUFY1, ADGRB3, PICALM, WBP4, TBXAS1, RNU5D-1, PARP9, H2AC21, CYB5R4, SULF2, KDM4B, MRPS31P5, H2AZ1,
ENSG00000279689, IKBKB-DT, PRDX5, ZNF425, ENSG00000281348, C20orf203, BOLA1, PDCD6, ROBO3, RBBP8, SIDT2, KIT, HNRNPL, TOM1L2, USP54, FOLR1-AS1, ENSG00000273154, AC004839.2, NCOA2, VARS2, ENSG00000227799, SLC7A6, CREBBP, TTC23L-AS1, DIABLO,
STAT3, RNU6-1262P, TRAK2, SEC13, CASKIN2, LYL1, AC090630.1, PIK3AP1, RIN3, MTFR2, ECHDC1, ROR2, TMED5, ENSG00000244513, COPA, AC084082.1, RANBP1, KCNH2, CRACR2B, ENSG00000264148, ENSG00000254692, INTS10, ENSG00000233672, AC083880.1, RFX8,
RBM48, YIPF4, SDHB, NDUFAF1, MRPL21, WNT2B, ENSG00000280331, KRR1, SURF4, SP8, TMPRSS3, XRRA1, IZUMO4, ZRANB2, SMG1P3, CASP9, LOC100422399, AMD1, UCHL3, CLDN15, ENSG00000279140, AURKAIP1, SKA3, CBLL1, TOMM5,
ZBTB24, KLF5, VEPH1, CMTM8, CTSH, TKT, TNS1-AS1, ENSG00000230185, LRSAM1, PPM1A, H4C1, SPNS1, SLC35G1, ENSG00000206828, PLCL2, IFNA2, DHFR, RABGGTA, SKA2, PARP6, SAMM50, EMC3, GIMAP6, CFAP276, CFAP107,
PDXDC2P-NPIPB14P, ABCB9, RTEL1-TNFRSF6B, MDH1B, CC2D2B, OSBP, ENSG00000258529, ALG10B, TMEM14B, PTPRC, FREM1, TSLIG1, CUL7, TRAFD1, EIPR1, B3GNT3, G3BP1, ZFAND5, HERPUD2, MIR4512, RHOF, FKBP14, SMAD2, PITPNB, ENSG00000283201,
H2AC16, DNAJC5, RIOK1, EFNA1, KDM2A, RBSN, NOP53, PHF19, SNORD25, NT5DC1, FAM87B, ENSG00000267519, POLA2, DNAJC27-AS1, GTF3C2-AS2, DNAJC28, GUSBP1, NUDT16, MIR4663, DYRK3, RPL22, ANXA6, RN7SL700P, ENSG00000272888, TMEM100,
CLTA, SF3B5, DOLPP1, SLC52A3, RNU4-2, RBM47, AC078846.1, TGDS, ENSG00000250362, RNU6-1073P, PPP4C, PI4KB, TXNL4A, DNAJB4, AHCYL1, NBPF1, MRPL55, GPA33, DNAJC2, HSD17B11, BTG3-AS1, ENSG00000263873, RPL27A, SNX1, TRAF7,
MIR4754, ENSG00000223653, DAD1, ARL4A, EEF1B2, RAD54L, HDLBP, ENSG00000224157, APEX1, AQR, FBXW7, SPART-AS1, PALM, FAM204A, DBNDD1, YIPF2, CHST4, GOLM2, IGDCC4, RNF150, CCNB1IP1, TLCD3B, DNAJB5-DT, RTKN, EPM2AIP1,
BFSP1, AURKA, EVI5L, SLC67A1, SZRD1, IQCE, TSKU, GTF2IP12, NECAP1, PSEN1, CDH22, TSKU-AS1, MMEL1, AL445190.1, DEDD2, NAALADL2, ABHD10, EGLN1, COBLL1, AC012313.9, AC008572.1, LIMS1-AS1, NXF1, CRTC3-AS1, ANKRD55,
ARRB1, SNORD101, NR3C1, PRH1-PRR4, HSD52, DCAF15, ZNF7, LCP1, CTNNB1, ASPSCR1, EMG1-1, PKN1, SEC24C, AP000347.2, ANKRD44, SRRM2-AS1, AC099524.1, AL583722.2, MICAL3, KRIT1, CNOT11, ENSG00000257921, ENSG00000260608, ENSG00000228007, PDCD10,
COG5, TCP1, RNU6-8, PTGES3L, SNIP1, STAG1, PIGP, AC022098.2, FIBP, PHACTR1, RPS13, ZBTB44, ACADM, MTLN, ENSG00000279699, SNORD95, TUBA3FP, KPNB1, ASIC1, AKR1D1, CEP120, ABCD3, HMGN3-AS1, RBPMS, ENSG00000258256,
TARBP1, MSH3, LINC00680, RPL14, HMGN1, ATP9B, ASNS, PHF2, PXMP2, DAB2, PGAP4, BPGM, ADGRG6, LOC124904669, ENSG00000233483, YJU2, CTH, NEK8, TECPR2, P2RY14, ATAD2B, ENSG00000230555, EPDR1, ENSG00000255663, MIR4710,
VAMP8, MIR3202-2, RAP2A, TRGV7, IFT52, MRNIP-DT, AC092944.1, DYRK1A, NOP10, INKA2-AS1, RABGGTB, PIF1, TBL1X, CMPK2, MDM2, TATDN3, TDRD7, CDIN1, TXNDC16, MLEC, NDRG2, CUL1, PEX1, ESPL1, CATSPERB,
FLNC-AS1, RAB11B-AS1, PCNX3, BRAP, MRPL16, PACRG, ROGDI, RN7SL444P, SNX8, ANKRD17, USP37, DDX19A, LNCATV, TM9SF4, TDRD3, PSMD1, UBA52P9, RPLP2, ZBED5, CCDC51, ACAD11, RAB7A, TMEM165, ESYT1, ARRDC3,
AL023881.1, UBFD1, DCP1A, IKZF3, USP5, RN7SKP168, MIR3934, PIM1, PSD3, DYNLT2, AP1M2, AC010761.6, ENSG00000262001, ENSG00000223669, BCL2L13, TRIB1, AL513314.1, CRTC2, RNU6-821P, CD79B, AC018761.3, DGLUCY, MIR4999, IFRD1, NUP50,
SDE2, GPATCH2, CEPT1, VIPAS39, AC020743.2, NDUFC1, ESR2, MRPL54, SRSF5, ZCCHC4, COXFA4, TCEANC2, APTX, ZYX, PYCR2, PARP16, UTP14A, AP005264.4, SUPT4H1, ZFP1, ENSG00000222736, ENSG00000225914, TRMT10C, MPHOSPH8, PTGFRN,
MRM1, COQ4, SLC26A11, TMEM101, LYRM4, MRPS2, AC108751.4, ZHX1-C8orf76, GBF1, ZMYM4, DDA1, GPN3, ENSG00000214439, MFSD8, MRPL43, FAM227B, THOC5, Y_RNA, AC011498.3, CNOT2, GNPTG, SETD5, RN7SKP114, FGGY, CDH13-AS2,
NINJ2, ARHGAP5, DLL1, ZCCHC24, TMEM106C, RBMS1, LTO1, MRPL24, NEK10, ENSG00000176700, LIMK1, ITGAE, NSD2, POLR3K, POGLUT1, ARL6, GPBP1L1, AC068205.2, LINC01353, DAPK1, F2RL3, LAMP1, FAM21EP, RNU6-1095P, FIZ1,
PCNP, AC099508.1, C5orf22, IRS2, NIPAL1, HYAL2, PBRM1, BAG3, OXA1L-DT, AMN, BCKDK, ACHE, HEATR3, TSNAX-DT, KAT8, CNOT6L, LINC03033, DMP1-AS1, CDC20-DT, CHST11, SDC3, ANKRD39, PSMB6, DLX1, TSNAX,
TEPSIN, SAP30-DT, CDC16, ABCA15P, EVC2, ENSG00000261304, AC100830.2, TANGO6, MIR301B, BCL3, ZNF397, TMEM205, ARFGAP2, OSBPL3, SEMA4A, TUBA1B, BPHL, TSFM, H6PD, LTA4H, BABAM2, XNDC1N, RPIA, MRTO4, PPID,
NME6, RNF20, MCM5, MARCOL, ZC3H12D, FCSK, ZSCAN25, FAM131B-AS2, ARL5C, RAB14, THAP10, BMP1, LOC100421173, ENSG00000179082, ZBTB41, SLC12A9, TNFRSF10A, RUBCNL, DLX6, LOC613206, DHX35, PHRF1, RANBP10, CCDC86, PIK3C2A,
OCLN, DYNC1LI2-DT, MIR191, NOP16, ANKMY2, ANK2, NEIL1, LOC100419318, PSMC3, AC006581.2, LINC01504, ARMH3, CKLF-CMTM1, HOOK2, PON2, N4BP2L2, LINC01600, MGME1, AC243960.3, ZEB2, LMTK2, GGA2, LOC105370103, AL035071.2, PPP2R5A,
DHX8, NIF3L1, CCL26, ERAP1, ENSG00000229498, CREM, USP3, ING2, MCCC2, TSPAN1, CHAC2, NRG4, MIR6754, CYP17A1, LINC02777, POLR1B, GYPC, LOC100506474, ENSG00000260572, HSD17B6, PEX11A, FAAP24, SCARB1, SNF8, STX2,
UBE2D3, LINC02139, ENSG00000256966, MIPEP, MND1, KLHL20, KIAA0930, RRAGA, TULP3, MASP1, TFIP11, RIC8B, ENSG00000250644, KAZALD1-DT, TECPR1, SMARCD3, ENSG00000229792, ENSG00000215067, SOX2-OT, RAB5B, GPN2, LINC02901, NOLC1, MICOS13, RAB2B,
ARVCF, KYAT1, CCDC117, ZNF22-AS1, CDK5RAP1, CDC20, AL022313.2, COQ10A, ENSG00000246323, ZNF185, MED11, AMZ2P1, SPEF1, ALG10, C11orf98, ENSG00000254454, SNRNP35, FRMD4B, ABCF1, TRA2B, SRP9, ZNF518A, KAZALD1, COPE, KNSTRN,
ENSG00000260000, AL021878.2, FFAR3, NUP107, AASDH, KIF23-AS1, ENSG00000237138, TMEM144, TMEM202, ENSG00000273734, RPL13, ENSG00000267140, MYB, COG8, GCLM, CLEC4OP, ARID4B, TMEM253, CCDC85A, AL356488.2, TTLL1, AC114489.1, ENSG00000166272, YME1L1, HAT1,
SYNPO, RNU1-19P, SAFB2, GLI4, RUNDC3B, KTI12, LOC105369167, ERAL1, ENSG00000230910, PCTP, AC245052.1, ARF5, AC100835.1, FASTKD3, PRC1, THG1L, RPL34, HLTF, CHD9, E2F4, HSPA13, WDR5B-DT, AL109945.1, MAGOHB, ENSG00000226212,
PARG, SH2B1, ENSG00000234535, GPR176, SNORD13, MESD, TFEB, LRP6, AC118553.1, AC009309.1, SNORD54, SIRT3, H3P33, TRIM23, SLC25A24, MTG1, VMA12, STT3A, NEAT1, SNAP25-AS1, LIN37, RLN3, METTL2A, FLVCR2, CCT3,
ENSG00000267699, RGS9, FGF10, ENSG00000272916, NALT1, SEPTIN2, ELK4, ASRGL1, LOC105374235, CES3, GALNT8, SMG7, ASAP2, AC121761.2, GNAI3, SFXN3, ENSG00000240489, RPRM, ABCC1, MCFD2, XYLT2, ABLIM1, AP000769.2, ENSG00000258677, BCL9,
ENSG00000272800, SLC37A4, AC074044.1, NFE2L1-DT, MBD1, GCAT, RNF213, ENSG00000228956, SNAI2, CDKN2AIP, SELL, C19orf25, ENSG00000260519, TNIP1, MAPKAPK5, FPGT, L3HYPDH, LRRC51, LRP10, DOHH, OPRL1, PPIL3, ZNF767P, LYRM7, MINDY3,
GTF2A1-AS1, ALAS1, DDIT3, ELOVL2-AS1, EDC3, FBXW11, ENSG00000234177, CACNA2D4, MSL2, RPL23A, PPIC, RNF166, GTF2IRD1, ADGRL2, PAQR3, TRIM65, NEMP2-DT, LARP1, PSMD3, CDK11A, ERCC2, PIK3R4, HECTD1, NLGN1, MMADHC,
ENSG00000269961, MAPDA, CENPN, SKIC8, KCTD5, ZFTRAF1, ENSG00000272994, XIRP2, SQLE-DT, C1orf122, CTBP1-DT, ICE1, BABAM1, ATP6V0E2, DIXDC1, EIF2A, LRMDA, VTRNA1-1, MECOM, ENSG00000275645, LAMTOR4, UBE4A, RPL12P43, PRKAB1, MIR4258,
NXT2, RWDD1, MRPS35, C5AR2, ENSG00000200084, EIF2S1, ZC3H7B, ZBTB44-DT, ENSG00000260669, TGIF1, ENSG00000273571, TOMM40L, TRIM69, ENSG00000257135, PSMD12, ELP3, AKNA, DDX5, LRP2BP, BCL2L1, HSPA1B, AC026803.2, GABPB2, USE1, RASSF4,
PPP1R10, SLC35B1, ANKRD23, GNGT2, PPP3CB-AS1, BFAR, NME7, MKNK1, LINC03146, ALDH4A1, SLC25A4, ARHGEF38-IT1, AL023803.3, TMX1, COMMD8, ZNF236-DT, ARHGAP11B-DT, TXNRD2, RNU6-112P, ZUP1, AMDHD2, LINC01275, SNHG3, LRRFIP2, TIPIN,
SRRM3, TUT4, METTL4, ENSG00000279789, CCDC157, SNORA84, ASCC1, AIM2, ZEB2-AS1, DFFB, ENSG00000183308, MIR4638, RPL36A, ROS1, C19orf44, TMEM245, NEDD8, CDCA7L, PEX7, QRICH1, SON, PTPN7, SAMD4A, PDXDC2P, CC2D1B,
ENSG00000226200, HNF4A-AS1, CDKN1A, DHODH, C9orf72, ZSCAN23, AP000936.1, HCG25, TMEM243, CCL19, CRYM, MYH9, UBL5, MIR2052, NDUFV1, PDGFB, AMN1, SEPTIN7, LMF2, UNC13B, DSCAML1, CNTLN, RPL15, RFC2, BX323046.1,
POLR2F, NFYA, THOC2, KPNA3, TTC8, AC011731.1, SLC51B, MIR17HG, BRF2, CHUK, NFKBID, FGD4, ACAP3, NT5DC4, RFFL, MIR375, ENSG00000228143, FIGNL1, CCDC68, ENSG00000247199, PRPF31, AGO1, AC011462.2, TRIM15, PCYOX1,
ENSG00000235988, ENSG00000269054, RNF4, RNF14, C4orf17, LOC105370947, DPP8, HTR5A, DALRD3, DDX3Y, BLZF1, SLC25A21, ENSG00000257433, CCDC57, CDC42, ENSG00000263709, TMEM69, LINC02851, ABCD4, ENSG00000230530, PPP1R14B-AS1, SOX12, LOC105375743, CNIH3, AGAP2-AS1,
COA1, AFG1L, TROAP, SGK3, SNAPC3, CSTF1, MMRN1, ZBED6, PTPN22, ENSG00000256950, CEP41, GFER, ENSG00000267583, CDCA7, ST3GAL6, PSMB7, SUSD3, TAX1BP1, MGRN1, AL133551.1, SETD1A, RNFT1, SFXN1, ACAD10, MVD,
INTS9, ZNF366, UBR4, MIS12, ENSG00000227610, FNTA, SPRED2, APIP, CAPS2, PMPCB, TRIB2, JOSD2, PCCB, RPA2, FBXL19-AS1, GNB1, PPP3CA-DT, P4HA1, SNORD2, PTK6, NCKAP1L, HIBCH, RNU6-1306P, EMC4, WDFY3-AS2,
WBP2, ANGEL1, CCDC25, VPS41, AK9, TMEM198B, METTL23, SLC9A3-OT1, HDGFL2, CBFA2T2, ZGLP1, KIAA1217, AC006027.1, RAD51C, SLC49A3, STAMBP, PDSS2, PAFAH1B2, BDNF-AS, TBC1D22B, USP39, PARP8, COQ2, WDR47, MAD2L1,
BHLHE40-AS1, AP3D1, C3orf38, ENSG00000280671, TDRKH, RNF121, NUP214, ENSG00000254536, AL138966.2, LINC00689, MOV10, RAD21-AS1, ACTR3, RAB37, POLR1A, KRAS, ENSG00000262879, CCDC90B, DSG1-AS1, LCMT2, TRIAP1, BSDC1, CD3E, PPP2R5C, SKAP2,
CEP76, AC087190.2, NECAB3, LMBR1, ALYREF, ATG4B, TRAPPC3, NSFL1C, BCKDHB, METAP1, FUT1, CATSPERG, CDC14A, SLC36A4, SMPDL3A, ZBTB40, LRRC28, ARHGAP12, AC084398.2, GTF2IRD1P1, ZNF140, ACTG1, AC022182.1, IL7R, WDR83OS,
ENSG00000268858, CNOT7, HSPB1, TDP1, AP004609.3, PSORS1C1, TRMT13, DUS4L, ALDOA, AC005908.2, SUB1, SYNJ2BP-COX16, MIR4536-1, TBPL1, GFUS, WSB1, ENSG00000272617, ENSG00000272523, ANXA2R, DNAJC17, CFAP58, MCM8-AS1, LNC-LBCS, SWAP70, SDHAF3,
JUP, AMPD3, CEP104, KRABD2, MIR5194, PJVK, H2BC12, PLVAP, TOP1, ITGB1BP1, NRN1, DRAM1, PAXIP1, POFUT4, PXK, PLEKHG5, PEX13, RPS20P20, MRPS30-DT, ZMYND15, LINC01010, RNU11, CNIH4, VMA22, SNORD15A,
MATN2, ZNF8, LYAR, ENSG00000258623, PDCD2, CCL22, POLK, E2F2, LILRB1, VKORC1, PCDH1, ENSG00000253669, TESMIN, LRCH4, CDKN1C, BMAL2, TFIP11-DT, ENSG00000151327, ENSG00000218180, RPS3AP28, UBE2D2, ENSG00000280440, PPP1R8, AP001432.1, MRNIP,
PAXBP1, MIR22HG, FAU, AP5Z1, ITGB1-DT, HARS1, MYO19, AC003991.1, HOMER2, GLIS2, PVT1, SHC1, ZMPSTE24, FERMT3, ATP23, ENSG00000272663, SENP2, PLEC, MSANTD4, ENSG00000229539, PRH1, PLD3, STAP2, MCM3, DGKG,
CCDC13, ATF7IP, AC051619.8, DGKD, GVQW3, ZNF219, ZNF19, ENSG00000184220, PARP3, ENSG00000246250, TLE4, LHFPL5, ABCB7, TRIM31, MYEOV, MBNL1, SLC25A16, ARMH1, LOC124904332, NDUFV1-DT, CDIP1, PHF14, ZNF786, SYMPK, SLC27A5,
PGBD5, RNU2-17P, ABTB1, SLC35A4, CCND3, RASL11A, UFD1, LAS1L, TRAF3IP3, VPS50, ZNF213, AL513122.2, MRRF, AL355075.4, CTU1, ADAR, ZNF821, CZIB, DECR1, GOLPH3L, SLC35E1, TSEN54, NAA16, ENSG00000278982, SH3TC1,
B3GNT2, FAM20A, PRXL2B, VAPA, MITD1, RFX2, LOC124900414, PLBD1, ZNF598, RPF1, LOC124905170, FAM32A, NUP133, KDM2B, ZNF256, DNAJA4-DT, FBXO31, DYNC2I1, GEMIN2, LXN, NTMT1, PEX12, RNF220, AP001180.2, GPR199P,
B4GAT1, SUMO3, P2RY12, RCBTB2, OSER1, DPM3, BIRC3, LINC02093, KCNIP2, CCDC124, HDAC1, RAB39A, ARV1, DOCK8, TMF1, REXO5, ENSG00000225513, CETN3, NEU3, MPZL2, AC068580.1, LDHA, AL008718.2, TRMT5, NR6A1,
TSSC4, MCM9, CENPH, TRAV12-2, NAP1L1, TK2, CCDC137, PLK2, ZFYVE9, BUB3, PIWIL4, TNFSF14, SLX4, CCNL1, PAFAH1B3, P2RX6, SLC12A2-DT, CCT5, THEM4, DYNLT4, NFE2L1, GALNT1, SNHG7, DYNC1I2, BCL2L14,
UTP18, AC020551.1, BRD3OS, ZNF143, PSMD14-DT, H2BW1, FAM81A, CANT1, NDUFC2-KCTD14, LOC100507250, TRIP12, ANKRD24, ENSG00000248092, AC008539.1, HOOK3, CEP112, ZNF609, FAM219B, SEC22B, USP31, PPP4R3B-DT, NPLOC4, MBOAT7, AC090360.1, AP003068.1,
ITPR1, NELFE, ATP5ME, ANG, TFAP2E-AS1, BCL2L2-PABPN1, SNRNP25, LOC124904154, CEBPA-DT, PRKAG1, SHROOM1, CRCP, MIR4752, ATF3, RBM22, USP7, CLPB, SETDB1, ARHGEF10, AL034548.1, AP5S1, PIGW, ANP32E, SUPT5H, FOS,
SNX10, MILR1, CABIN1, PRKCH, EPS15, EBLN3P, AC012615.1, NAA20, ARID4A, SRSF10, HINT3, ENSG00000242444, ENSG00000261886, RRAS2, PSMA2, ARID2, AL451085.1, TRPM7, ABCC10, RPL17-C18orf32, ENSG00000251131, MRPS14, RAD1, RNF113A, ARRB2,
FMC1, LINC01569, ENSG00000272772, SLC18B1, MPND, ENSG00000259349, ACACB, GFM2, AP1G1, MIER1, AL390066.1, ALDH16A1, ENSG00000268400, CCDC112, LAP3, ENSG00000271888, FAM151B-DT, AC015795.1, SLMAP, MBD2, SMU1, MARCHF3, TMEM238L, DNAJB2, RBM45,
JMJD7, NUDT5, AL049775.2, DNAJB5, CCT6A, SMC2, MYO1D, ENSG00000251516, ACTR5, LINC01679, ATMIN, RND3, STEEP1, RPL8P5, SH3BGRL3, ENSG00000263884, ENSG00000243024, SORBS2, SLC30A6, SLC17A7, AC090607.5, ZGRF1, BTBD19, TRMT112, ZNF35,
ENSG00000261553, HECW1-IT1, ENSG00000267986, MAN2C1, SPHK2, RRN3, NUP98, EYA3, SNORD55, HMGB3, DDX17, GLG1, AC026191.1, C16orf95-DT, PTBP1, MTERF4, KDM3B, PPWD1, ABCC12, NANP, FBXL19, MBOAT2, EEF1E1, PPP1R21, IGLV3-9,
CYTH4, AC121338.2, TXNRD1, ENSG00000203804, NPHP1, IFNGR1, ZSWIM9, MROH1, ANKAR, GRK2, RUVBL2, THAP9-AS1, CUX1, RHBDD1, COMMD7, FDX1, NKIRAS2, KIAA1143, LIMS2, PCOLCE, PSMD7, P3H1, PFN1, CHCHD1, GCLC,
AL355001.2, DIP2B, TUBA8, KCNIP2-AS1, TREM1, GATC, MRPL1, ENSG00000269181, RIOK2, SLC4A7, PRRC1, ELP1, MIR6781, C8orf33, ARMH4, POLG-DT, WDR53, DHX58, AC134682.1, METAP2, LINC02458, AC013394.1, ZDHHC7, SCG5, NDUFB7,
MRPL53, LSM5, CACNB4, ENSG00000250264, CYSLTR1, ZMIZ1-AS1, MKRN1, PALB2, DHRS4-AS1, OARD1, CCDC107, IMMP1L, COX18, ANXA11, XKR4-AS1, CPEB3, TGFB1, SMG8, PRPF40B, GFI1, PTPRO, TIGD5, WDR73, HMGXB3, SNORD3J,
ENSG00000267751, TFDP1, TEAD3, MIR8064, RANBP3-DT, HNRNPA1P49, ENSG00000270811, POLD4, RUFY2, SMIM14-DT, IKBKB, PHACTR4, H2BC15, BICD1, H4C12, KCNAB2, RAB6A, SLC39A4, ENSG00000105889, COQ8A, RPL17, PRSS16, SEZ6, SCAMP3, NSUN6,
NR1H3, RN7SKP175, GIGYF2, MYO1G, UBE2R2, COX7A2L, SRD5A3-AS1, MCRIP1, IQCC, COMMD6, WDR18, C6orf52, GPR35, SELENOW, RINT1, QTRT2, ZSCAN5A, ENSG00000231793, ACAP2, E2F6, RNU6-2, U2SURP-AS1, BRME1, ENSG00000273257, MIDN,
MAML2, PGDP1, LINC02328, SELENOK, ENSG00000224043, ENSG00000248275, NECTIN2, ANKRD50, CEP63, TM4SF1, PPP1R3F, NARF-AS2, RABEP2, NPRL2, ENSG00000259712, BRPF1, ZNF619, SFT2D2, LUC7L3, EPCIP-AS1, STAG2, XPO5, RPL7P60, UQCC1, CBX2,
ENSG00000223797, MIR1538, KRT36, DDX49, PSPH, PGGT1B, ENSG00000186448, VEZF1, HM13, GTF3C4, SATB1, NDUFS6, TPCN2, ZNF830, RRP1, VASP, EPC2, AC020765.2, CDKL2, ARAP3, SMIM14, POLR1F, STYXL2, ARFRP1, CENPK,
TCF12, SLC33A2, AGTRAP, ERMARD, ZNF839, EHD1, TBC1D10C, SFT2D3, SPTAN1, TEFM, ENSG00000203321, POLR2M, GYS1, MGAT1, MIR4674, AC064805.1, CEACAM7, STPG1, FIG4, SNX27, ATP1B2, AJ009632.2, AC104662.2, ENSG00000272438, TONSL,
AL353801.3, RNF44, SSRP1, ZNF596, RASGRF1, ENSG00000257830, MIR6821, CMTR2, WASHC4, RAB13, NAT10, AC019254.1, PIN4, RNU5E-4P, PROSER2, LINC02288, MYO9A, TMEM41B, ZNF25, PABPN1, NUDC, MBNL1-AS1, GMNN, NAT14, HK1,
ABCA4, RPL7AP57, ATP2B1, SLC29A2, HMBS, HIPK1-AS1, NQO1-DT, R3HDM2-DT, ENSG00000271040, EIF5A2, LOXHD1, ENSG00000259827, ENSG00000232332, AC091212.1, HAUS6, SSNA1, MINPP1, KIAA1191, GHRL, DCAF13, DNPH1, H3C1, CHTOP, TMEM50B, TCHP,
FASTKD2, DROSHA, ARPP19, HDAC6, CBFB, HSD17B2, SYNE1, ALDH18A1, PHF12, DRC8, AC112721.2, LINC03015, TYW2, ENSG00000260233, ENSG00000279886, MCM2, EIF4ENIF1, HEXA, ZCWPW1, KLHDC9, ENSG00000256030, ZMAT3, SMCO1, SLC29A3, PNKD,
RASGRP4, RBKS, ZC3H10, PRKD2, MARK3, ZNF385A, COPS6, CSPP1, ADSS1, COX15, AL671710.1, SOX6, CLEC11A, APOLD1, NAGK, ARSG, BTG1, ENSG00000279320, FOXA1, PIPOX, ENSG00000283352, VPS13D, MIX23, DCAF7, VPS33B,
ENSG00000264187, ENSG00000282682, DR1, RNPS1, SIGLECL1, SUCLA2-AS1, ENSG00000226773, MYL6B, TRIM21, ENSG00000270069, ENSG00000169084, TPRN, TMEM184C, ARHGAP22, C2orf68, POC1A, ENSG00000267764, CDCA4, NEDD8-MDP1, RSAD1, SSH1, SPATC1, PRIM1, PSAP, PIK3C3,
PLEKHM3, ENSG00000228144, SUPT3H, NSD1, TPMT, DHPS, SERTAD3, EZH2, SCARNA2, TNFRSF8, DENND5A, ENSG00000259467, ENSG00000275693, DCTN1, PPP2R5CP, RPL29, JRK, CFDP1, SACM1L, H2AC10P, AC005005.3, ABCE1, HNRNPH3, NEK7, KLLN,
RPS4XP16, ENSG00000249189, ZNF407-AS1, ZNF337-AS1, RPL4, ZNF747-DT, ABCC5-AS1, SNORA9, CHD9NB, CCT4, AP000894.4, GTF2I, BBS2, MAP1LC3B2, MZT2B, ENKD1, PLD6, AC009630.2, ZNF552, MYH9-DT, FAM228B, AC137630.3, LONRF3, ZFYVE28, ADK,
BTBD3, ATXN3, EVI2A, PTBP2, PISD, ENSG00000247844, TMEM217, MT1X, DDB1, LAMTOR5-AS1, RPL10, MIR5087, ENSG00000233937, SPSB1, NEDD4, PGLS-DT, ZNF674-AS1, ENSG00000205105, SRPK1, PLA2G15, AL513211.1, ECHDC2, ESS2, DIP2A, PKN2,
YTHDF2, LPIN3, NLE1, AL360270.3, MAP2K2, RPP38-DT, MBD5, ASB2, RPS3, DESI2, MCRS1, CHORDC1, RUVBL1, SLC35E2B, RANGRF, PHGDH, FLI1, TNFRSF10B, POLH, CANX, AC004223.4, ENSG00000223485, IKBKE, LIN7C, ITPR1-DT,
ONECUT2, SRSF1, FTO, AC142472.1, TMEM64, BMP2K, AC007463.1, VWDE, AL008721.2, CENPE, GAR1-DT, GIT1, NADK, FBXO34, PRF1, UPP1, CASP10, ADAT2, KLHDC10, AF001548.1, POLR3B, MTERF1, LOC124900246, MYBL1, NCAPG2,
TMEM94, ATF1, AC025766.1, DESI1, ENSG00000260927, FBXO36, NT5C2, SMTN, ENSG00000261431, ZNF202, AC104365.3, PRNP, GSK3B, MYO1B, RBBP6, LAMA2, GSAP, ENSG00000255198, AC012358.3, Z95114.4, MAP3K4, FCGR2A, METTL5, EYS, CD4,
CHCHD4, ODF2L, SIX5, FLT3LG, ENSG00000259899, EHMT1, AC026726.1, CFAP54, PITPNM1, RPL23AP61, RELCH, MED27, TRGV2, OSM, PLCXD2, MRPS15, BMS1, EEF1AKMT2, CDC26, NEURL4, CRNKL1, SMIM2-AS1, LARGE1-AS1, STMP1, BTNL12P,
RPS19BP1, SERPINB6, SYT1, SLC16A5, CEP95, TADA3, TRIM41, PIGC, LAIR2, CXXC5-AS1, ALDOC, LRRC47, STAT2, PSIP1, SNORA57, IPCEF1, GSTCD, PHIP, HAUS5-DT, ENSG00000230585, ASXL1, AL137060.3, ENSG00000268784, MST1R, IKZF5,
ANKRD55-AS1, PARN, DHTKD1, SRBD1, RAD21, ENSG00000259130, C6orf136, AP2M1, MIR1289-1, HSPA1L, SNHG33, PROS1, PIGK, MBD6, ENSG00000272277, ITGB3, RAB33B-AS1, ENSG00000228782, SPAG8, LINC02739, RPP14, MSL1, JMY, OSGEPL1, MIEF2,
H4C4, AL157813.1, AP001267.4, SELPLG, VRK3, PRRG2, SLC75A1, CTPS1, MAGEH1, CTNNBL1, RNF125, SAMD3, PRR5L, FRMD5, KIF2A, RBM26-AS1, ST13, ENSG00000181222, EXTL2, ENSG00000251135, SINHCAF, MED4, GOSR2, STX16-NPEPL1, DANCR,
TMED1, BROX, AC007405.3, STRIP1, ZKSCAN3, GART, ADAM15, CCDC59, ELOVL1, FOXRED1, AC011747.2, C10orf95-AS1, AL049597.2, ELOVL6, CENPA, ZSWIM3, PSMC1, SLC25A23, CEP44, ZNF227, DNMT1, VCF1, AC005332.4, INO80C, CLEC16A,
TTF1, RNU6-1276P, ENSG00000277967, RMDN1, GUSB, DMWD, LRRC41, MTO1, LEF1, TELO2, ZMAT1, ENSG00000280277, PLEKHG2, ZNF620, CD164, HELLS, FSCN1, LRRC14, KLRG1, AL161757.2, ZNF394, MBTD1, CDC23, PLXDC1, AL031665.2,
SRSF11, SGO2, LSM8, ENSG00000277108, PELP1, S100PBP, IL23A, AC007100.1, OSGEP, NDUFA3, LOC101929494, ERBIN, FAM168B, AP006547.1, LINC02683, FBXO7, ENSG00000275646, PCED1B-AS1, MIR5188, REV3L, TZMP1, NIPBL, IL12A-AS1, NEGR1, TDRKH-AS1,
ENSG00000163156, PIK3CD-AS1, AC135050.5, SNRPG, INTS14, C1RL, TMEM233, RNU2-37P, FRS3, LOC124904890, WDR46, PTPRZ1, LSM1, ZNF213-AS1, FLVCR1-DT, NMRK1, HEPHL1, SHTN1, RC3H2, COX16, SELENOH, CERT1, ATP8B4, ANKZF1, ZNF773,
UACA, ZSCAN2, RARA, LHFPL2, AP001267.1, PCF11, TOP2A, STIM2-AS1, P2RY8, DNAJC13, HOXA10, AP001107.3, HUS1, IDS, ENSG00000269107, ENSG00000258689, HELQ, UCHL5, C8orf82, RPL28, TPTE2-AS1, FTCD, RPL30P12, SMARCA2, KLHL7
